# GO0007095 mitotic cell cycle g2 m transition dna damage checkpoint

Organism: Homo sapiens
Source: miEAA, miRWalk GO mature

microRNAs (43):
hsa-miR-132-3p, hsa-miR-34c-5p, hsa-miR-34b-3p, hsa-miR-212-3p, hsa-miR-31-5p, hsa-miR-100-5p, hsa-let-7g, hsa-miR-193b-3p, hsa-miR-181a-5p, hsa-miR-215-5p, hsa-let-7e-5p, hsa-miR-615-3p, hsa-miR-24-3p, hsa-miR-92a-3p, hsa-let-7f-5p, hsa-miR-122-5p, hsa-miR-197-3p, hsa-miR-21-5p, hsa-let-7g-5p, hsa-miR-9-5p, hsa-miR-34a-5p, hsa-let-7b, hsa-miR-499a-5p, hsa-miR-192-5p, hsa-miR-17-3p,
hsa-miR-590-3p, hsa-miR-370-3p, hsa-let-7c, hsa-miR-185-5p, hsa-miR-146a-5p, hsa-miR-145-5p, hsa-let-7e, hsa-let-7b-5p, hsa-let-7c-5p, hsa-let-7a-5p, hsa-miR-204-5p, hsa-miR-125b-5p, hsa-miR-335-5p, hsa-miR-760, hsa-let-7d-5p, hsa-miR-663a, hsa-miR-98-5p, hsa-miR-26a-5p
